Organism: Bos taurus
Source: Gene Ontology annotations
Aspect: biological process
Evidence codes: IEA electronic annotation

Genes annotated directly (3):
- ATP8B1 (ATPase phospholipid transporting 8B1): involved in, IEA
- CDC50B (cell division cycle 50 P4-ATPase accessory subunit B): involved in, IEA
- SCARB2 (scavenger receptor class B member 2): involved in, IEA

Further genes annotated to more specific terms (3):
- ATP11A (ATPase phospholipid transporting 11A)
- ATP8A1 (ATPase phospholipid transporting 8A1)
- ATP8A2

GO term: aminophospholipid transport
The directed movement of aminophospholipids into, out of or within a cell, or between cells, by means of some agent such as a transporter or pore. Aminophospholipids contain phosphoric acid as a mono- or diester and an amino (NH2) group.
Identifier: GO:0015917
Parent terms: is a phospholipid transport; is a nitrogen compound transport
Child terms with annotated genes: aminophospholipid translocation (5)
